GRANISETRON
Homo sapiens, DGIdb

Targets (11):
- HTR3E (5-hydroxytryptamine receptor 3E): TdgClinicalTrial
- NOS1AP (nitric oxide synthase 1 adaptor protein): PharmGKB
- TP53 (tumor protein p53): activator; ClearityFoundationClinicalTrial
- CYP2D6 (cytochrome P450 family 2 subfamily D member 6 (gene/pseudogene)): PharmGKB
- HTR3B (5-hydroxytryptamine receptor 3B): TdgClinicalTrial
- CYP1A1 (cytochrome P450 family 1 subfamily A member 1): PharmGKB
- HTR3C (5-hydroxytryptamine receptor 3C): TdgClinicalTrial
- HTR3D (5-hydroxytryptamine receptor 3D): TdgClinicalTrial
- CYP3A5 (cytochrome P450 family 3 subfamily A member 5): PharmGKB
- HTR3A (5-hydroxytryptamine receptor 3A): inhibitor; ChEMBL, TEND, TTD, TdgClinicalTrial
- CYP3A4 (cytochrome P450 family 3 subfamily A member 4): PharmGKB
